# Neutrophil, Blood vessel

Organism: Mus musculus
Source: CellMarker 2.0
Tissue: Blood vessel
Condition: normal

Marker genes (4):
- Cxcr2 (C-X-C motif chemokine receptor 2): experiment (PMID 35175542)
- Fcgr3 (Fc receptor, IgG, low affinity III): reported as CD16; review (PMID 32446935)
- Lcn2 (lipocalin 2): experiment (PMID 35175542)
- Ly6g (lymphocyte antigen 6 family member G): experiment (PMID 30923344)

Cell Ontology: CL:0000775
Papers: Neutrophil adhesion in brain capillaries reduces cortical blood flow and impairs memory function in Alzheimer's disease mouse models. Nature neuroscience 2019 (PMID 30742116) | Author Correction: Single-cell profiling reveals heterogeneity and functional patterning of GPCR expression in the vascular system. Nature communications 2019 (PMID 30923344) | ANCA autoantigen gene expression highlights neutrophil heterogeneity where expression in normal-density neutrophils correlates with ANCA-induced activation. Kidney international 2020 (PMID 32446935) | Single-cell RNA sequencing reveals B cell-T cell interactions in vascular adventitia of hyperhomocysteinemia-accelerated atherosclerosis. Protein & cell 2022 (PMID 35175542)
